carcinoma
Homo sapiens, Harmonizome dataset DISEASES Experimental Gene-Disease Association Evidence Scores

A cell type cancer that has_material_basis_in abnormally proliferating cells derives_from epithelial cells. (Human Disease Ontology, DOID_305)

Set type: disease
Association: gene-disease associations by integrating evidence from experimental studies
Measurement: genetic association by data aggregation from genome-wide association and other genetic association studies

Genes (19):
CHRNA3, HLA-DQA1, KIF1B, MICA, APOM, TP63, BPTF, TERT, CLPTM1L, GRIK1, HLA-DQA2, TRIM27, GLB1, KIF16B, CFB, SLC12A2, EFCAB11, FGF12, CDKAL1
